Organism: Homo sapiens
Source: Harmonizome dataset DepMap CRISPR Gene Dependency
Set type: cell line
Association: gene-cell line associations by sensitivity of cell line to gene knockdown
Measurement: relative cell proliferation

Genes (635):
PACRG, LAMP2, KCNA4, EXOC6B, PMEPA1, ZNF562, GRIA2, ZNF343, OR10H3, ATOH8, KATNAL2, JAG1, DSC3, RAPGEF2, VPS26C, ABCA10, OR52K1, DNAJB14, CTSV, SGSH, CACNG6, MAGEE2, OR2AT4, RALB, LAYN,
MISO1, VGLL2, HOXD4, EPS8L1, PSMC3IP, OR2AG1, EMX2, OR4C13, FOXC2, PAIP2, FAM220A, PRAMEF2, YBX2, BEND2, PLD6, ARSK, TAAR1, DDX19B, KRTAP3-2, KRTAP3-3, ESD, OR6C65, PCIF1, UGT1A5, C8orf88,
OR5A2, NLRP6, TMX4, GREB1, USP45, CARD10, LYPLAL1, LRRC17, ARB2A, PDGFRB, RBFOX2, CX3CR1, CEP19, OR6C70, ARHGEF2, GPR18, KRT12, PCDHB2, MINAR1, FAM47C, METRN, ACSS2, GARNL3, STK4, ANXA5,
SLAMF1, KLC1, LYST, MTMR10, BPIFA1, COL5A1, PCDHB6, HMSD, PI15, ACMSD, BDKRB1, PRELID2, SNX1, TMA7, TPSD1, ZSCAN25, DYTN, LRRC63, WNT5A, ZNF449, OR6X1, GLG1, LIPM, ZNF540, EFNB2,
CD200R1L, GABARAP, PAM, FKBP7, SHC3, KISS1, NPVF, BTN3A1, FREM3, ANKRD34C, TAS2R5, RPS6KA3, CDH6, TSC22D1, IL20, MOSPD3, ANKRD46, ITGA5, ZIC5, UCP1, TGIF2LX, TIGD4, CFC1, ZNF816, SIX1,
GALNT12, DENND5B, LRRN1, BEX4, ACTN2, PTGR3, LEMD3, CCDC117, SYCE1L, PROM2, VPS33B, SERPINB6, ST6GALNAC1, MARK3, COL6A6, OR5M1, ETFRF1, ZNF879, LMOD1, LPAR1, THSD4, ME1, LEKR1, OSBPL8, CHI3L2,
MMP8, TDRKH, OR10G8, METTL2A, ZNF610, PGBD4, ST8SIA6, TMED5, LY96, ZNF839, NKX1-2, CREB3L2, ZNF358, LARP6, BTBD7, PPFIA1, SWI5, RBM43, ANO2, OR5AN1, DOCK7, KLHL42, MSN, ZRANB1, TRPC4AP,
F13B, KLF11, OSBPL10, PNLIPRP1, ZNF280C, SEC24A, KLF10, HAGH, STING1, KCNAB3, CNEP1R1, MXD4, CCDC30, CACNG2, IFNA5, LCE1D, ZPBP, CMBL, NEK6, OR1N2, CXorf65, RAB17, CNN1, IGFBP4, NPTN,
PTCD2, NME7, LZTS3, SIDT2, ANKRD9, IGFBP5, SAR1A, SPINK14, CD163, ZNF417, TP73, ZNF620, HOXB4, HESX1, PLPPR1, RGS4, SAMD9L, LRATD1, MYF6, CPA4, TMEM167B, SNX13, PRR5L, FEZF2, GFRA1,
F9, CCR4, CLCN6, PTPN4, AGL, TYK2, OR2A12, IGSF1, HMOX1, ZBED2, KLK12, TMEM123, GBP4, LHFPL1, ARHGEF33, CFAP77, ZNF184, SERPINB13, LACTB, FN3KRP, EFCAB9, ABHD13, IL7R, LELP1, PRRX1,
PARP15, OR2V1, KCNK4, ZBTB33, TRIP10, CHAD, CD3E, ARHGEF10, KIF13A, TSGA10, CDKL5, USP2, ACSM2B, CCKBR, MAGI2, EBLN1, CHD1, SH3PXD2A, B4GALT2, MAB21L2, FAM124B, CD300LB, DRC9, TREM1, MTPN,
VPS37D, THUMPD3, ZNF837, TTC8, OMA1, DIPK2A, PRAM1, ZBED11, PIP, STK32A, DIABLO, CMYA5, SPANXN4, C1S, PNPLA7, ANKMY2, CBX4, PCDHGC3, WDR45B, IFNA7, QPCT, CATSPERB, BCL9, CLDN22, LHX9,
AGBL3, OR2L3, CHRM3, MAPK11, CDH4, ZNF585B, MTMR14, NCKAP5L, DPYS, FBXO25, BLOC1S5, SDK1, ZNF827, NKX2-3, DNAAF9, SESN3, KLHDC9, ARR3, AK8, SPINK5, NUDT9, FN1, TMEM11, AP4S1, FOXL1,
PKDCC, FBXO28, TLR8, NUDT15, WWC2, OR6V1, JTB, CRACR2B, BMP6, PIP4P1, MAJIN, ZNF585A, GRK5, SLCO2B1, DLK1, PABPC1L, CCK, CBLN4, TIGD7, OXT, HTR3B, USH2A, EBF4, ZBTB42, UGT8,
SYNJ2BP, TMEM255A, CEACAM5, SPAM1, CHRNA5, COL12A1, MTM1, RDX, ALDOB, OR13C8, N4BP3, CPSF7, CSNK1G1, ZSCAN20, KIF15, CPXM2, CCDC177, STC2, PRR16, APEH, CD302, PM20D2, PRKCA, ZNF160, CETN2,
PER3, LACC1, CLSTN3, ZFYVE27, ACOT6, ABCG1, SLC2A14, RAB11FIP5, FGA, OR10A5, EXOC7, DNAJC14, RCN3, INHBB, CCDC69, IFNW1, PPP1R15A, OR2W3, OR10A4, ENTREP1, CDYL2, SMPX, RBM44, ANKZF1, CLIP4,
NACAD, FAM199X, NAP1L4, DCLK2, ANKRD11, CRIP2, SEC14L2, PRCP, CLIC4, ACTN4, CYP39A1, RTCA, PTPRM, SEPTIN2, TRIM65, CDH22, KLHL13, PRM1, TRPM8, CDC25B, ZNF491, ZMYM1, ZNF114, HIPK3, LMNB1,
CYB5R1, OR10AD1, RAB22A, ZNF175, IPCEF1, DUSP1, ZMIZ1, KIFBP, PAIP1, GFRA2, MTNR1A, MMP25, MASP1, MORF4L1, RAB8A, CFAP221, DLG2, STK40, LPCAT3, MAGED2, OR6C2, SPMIP5, CYTH1, TTC21B, UTS2R,
SMIM9, PRKAR1A, PDE3A, TMC6, RPTN, OR51E1, CRYAB, PHLDB2, EGLN1, DCTPP1, CRHR1, ZNF350, VPS26B, SPATA7, HEXA, ATMIN, PSMB9, FERRY3, ZNF565, NLRP11, CAMKMT, CA13, KPNA5, DDX50, CXCR2,
FABP2, FAM86B2, EPC1, AADAT, ZNF404, CERKL, SHOC1, DRC11, DENND5A, NSUN7, FAM229A, REC114, BNIP5, INSYN2A, OTX1, XIRP1, DAB2, GBP7, PRRC2B, PANK2, PARP16, RNF10, PHACTR2, ELAPOR2, MACF1,
E2F7, DOK7, SPTLC3, ZNF580, NEK9, HIC1, TMEM139, MFSD1, PIWIL1, SOCS3, WHAMM, ARHGAP11A, AIMP1, ZNF750, RGS13, OR8J3, KRT81, C1QA, CEMIP, ERI2, KCTD16, ATF7IP, NOL3, DIRAS3, PCDHGB1,
IL31, LRRIQ3, SFR1, SMARCA1, SEPTIN9, TNFSF13, HEMGN, OR10C1, LMNA, HAGHL, PCDHB11, MECP2, KRT37, MAK, FARP1, RAB39A, KCTD18, PKN1, CTNNA2, A1CF, TSPAN12, CHL1, BNIP3, SCARF1, RAB5A,
CNNM1, FGG, CCDC148, CD9, CBS, SLC38A6, ADTRP, ARLN, RPL41, ZNF10, GRAMD2B, ADAM15, GRPEL2, ABCA5, CHIC2, RRH, HSF2, POLK, MLH3, EPB41, PAPSS2, REPIN1, ANTKMT, GABRA2, RNF144A,
AURKC, SNTN, LHX4, RPL3L, KRTCAP2, HACE1, KCNE3, PIGB, CGAS, IL1RAP, PDGFRA, C6orf52, KIF2A, UBL3, MTDH, PCDHGA1, HNRNPA0, MAGEB18, OTC, BST1, SSC5D, GYPA, METTL26, CIMIP2A, SLC47A2,
TSPAN15, THAP2, APOL1, TMEM50A, SLC17A8, MEIG1, ARMC3, TLR3, HOXB6, OR13C2, ZFYVE9, LPAR6, GMFB, OR2C1, JUN, TMEM165, PODXL, GDAP2, R3HCC1L, NECAB3, MS4A14, PDE7A, PRAMEF14, C1orf174, CEMP1,
CALN1, TRIM14, UGT2B17, YWHAQ, ZNF292, CDH13, FLNC, EPB41L2, SETD5, ZNF318

Gene list: CAS1
Glioblastoma cell line (Cancer Dependency Map)
Link: https://depmap.org/portal/cell_line/ACH-000464
